Organism: Homo sapiens
Source: Gene Ontology annotations
Aspect: biological process
Evidence codes: IBA biological aspect of ancestor; IDA direct assay; IEA electronic annotation; IMP mutant phenotype; ISS sequence or structural similarity; TAS traceable author statement

Genes annotated directly (14):
- PPP1R3C (protein phosphatase 1 regulatory subunit 3C): involved in, TAS; ISS; IEA
- NHLRC1 (NHL repeat containing E3 ubiquitin protein ligase 1): involved in, TAS; IEA
- EPM2A (EPM2A glucan phosphatase, laforin): involved in, TAS; IEA
- PER2 (period circadian regulator 2): involved in, ISS
- GYS2: involved in, IDA PMID:1731614; IMP PMID:9691087; TAS; IEA; 2 more
- GBE1 (1,4-alpha-glucan branching enzyme 1): involved in, IDA PMID:26199317; TAS; IEA; IBA
- UGP2 (UDP-glucose pyrophosphorylase 2): acts upstream of or within, IMP PMID:34330832 | involved in, IMP PMID:31820119; IEA
- GYG2 (glycogenin 2): involved in, IDA PMID:9857012; TAS; IEA
- ACADM (acyl-CoA dehydrogenase medium chain): involved in, IEA
- NR1D1 (nuclear receptor subfamily 1 group D member 1): involved in, ISS; IEA
- PGM2 (phosphoglucomutase 2): involved in, IEA
- AGL (amylo-alpha-1,6-glucosidase and 4-alpha-glucanotransferase): involved in, IEA
- GYG1 (glycogenin 1): involved in, IMP PMID:22160680; IDA PMID:35835870; TAS; IBA; 1 more
- GYS1: involved in, IDA PMID:35835870; TAS; IEA; IBA

Complexes and other annotated entities (1):
- Glycogen synthase-glycogenin complex, GYG1-GYS1 variant: involved in, IDA PMID:35835870

GO term: glycogen biosynthetic process
The chemical reactions and pathways resulting in the formation of glycogen, a polydisperse, highly branched glucan composed of chains of D-glucose residues.
Identifier: GO:0005978
Synonyms: glycogen anabolism; glycogen biosynthesis; glycogen formation; glycogen synthesis
Parent terms: is a glycogen metabolic process; is a glucan biosynthetic process
